# cnr1

Organism: Homo sapiens
Source: Harmonizome dataset GeneRIF Biological Term Annotations
Set type: biological term
Association: gene-biological term associations from literature-supported statements describing functions of genes
Measurement: association by literature curation

cannabinoid receptor 1 (brain). This gene encodes one of two cannabinoid receptors. The cannabinoids, principally delta-9-tetrahydrocannabinol and synthetic analogs, are psychoactive ingredients of marijuana. The cannabinoid receptors are members of the guanine-nucleotide-binding protein (G-protein) coupled receptor family, which inhibit adenylate cyclase activity in a dose-dependent, stereoselective and pertussis toxin-sensitive manner. The two receptors have been found to be involved in the cannabinoid-induced CNS effects (including alterations in mood and cognition) experienced by users of marijuana. Multiple transcript variants encoding two different protein isoforms have been described for this gene. [provided by RefSeq, May 2009] (NCBI Entrez Gene Database, 1268)

Genes (10):
- ADGRL4 (adhesion G protein-coupled receptor L4)
- BDNF (brain derived neurotrophic factor)
- CHRNA7 (cholinergic receptor nicotinic alpha 7 subunit)
- CNR1 (cannabinoid receptor 1)
- CNR2 (cannabinoid receptor 2)
- COMT (catechol-O-methyltransferase)
- EPB41 (erythrocyte membrane protein band 4.1)
- FAAH (fatty acid amide hydrolase)
- GABRA2 (gamma-aminobutyric acid type A receptor subunit alpha2)
- GAD1 (glutamate decarboxylase 1)
